Organism: Mus musculus
Source: DIANA-TarBase v9

Targets supported by HITS-CLIP (650):
Cpsf6, Srsf2, Setdb1, Dcaf1, Socs3, Frk, Eif4g1, Lonrf1, Ppp1r12a, Brd10, Ino80c, Slc38a2, Rsbn1l, Fam222b, Ubtd1, Zfp609, Plekhg5, Wac, Foxj3, Bms1, Rlim, Dmpk, Stambp, Rpgrip1l, Peak1,
Lgals1, Atp2a1, Pnn, Prpf40a, Adnp, Fzd6, Washc4, Tnrc6b, Vezf1, Ranbp2, Zbtb41, Specc1, Rapgef2, Pstpip2, AI597479, Akr1a1, Maged1, Cdc42se1, Midn, Adamtsl5, Brf1, Tasor, Igf2r, Agap1, Cenpb,
C1galt1, Sun2, Tgfb1, Trmt1l, Tia1, Kif2a, Sacm1l, Ndel1, Mras, Rrp12, Dab2ip, Grk6, Zfp385a, Atp5pd, Bnc2, Gpcpd1, Nisch, Fkbp15, Kmt2e, Tle3, Tmem70, Sav1, Wnt9a, Brca2, Neb,
Cab39, Ogn, Pxn, Slc5a3, Ncs1, Usp34, Bmi1, Fgd6, Wasf2, Bptf, Iqgap1, Nacc2, Cct4, Plbd2, Set, Abca5, Zfr, Rapgef1, Gpx4, Rtf1, Pex13, Synrg, Ccnd1, Septin11, Vps13a,
Cdon, Smc1a, Wapl, Dnttip2, Nfat5, Zfp292, Etf1, Rc3h2, Zfp318, Txndc12, Mlxip, Nr2f6, Fmo1, Top2a, Serbp1, Apc, Lypla1, Sox12, Lsm6, Sh3pxd2a, Msl2, Setd5, Nup153, Colec12, Actn3,
R3hdm2, Gtf2i, Lrrc58, Gon4l, Srp72, Gan, Ik, Ptp4a2, Zfhx3, Phf10, Ptdss1, Ube2k, Ola1, Klc3, Acly, Ibtk, Gdap2, Eif4g2, Pdk2, Klhl24, Dtd2, Brd2, Spred1, Cav1, Pafah1b2,
Hexim1, Smarca2, Bicd2, Sp1, Cdc14b, Kmt2c, Dync1h1, Cebpg, Spryd3, Flna, Dclk1, Btbd2, Fndc5, Sp2, Ubn2, Eif3c, Vps13d, Gas1, Sec62, Cltb, Dtna, Sptan1, Dab2, Ubr5, Nr6a1,
Tent4b, Cox6b1, Baz1a, Pnrc1, Ppp2cb, Calu, Nup107, Jmjd1c, Htra1, Fam91a1, Zfc3h1, Sos1, Sec16a, Zfp148, Pde4dip, Nek7, Sh3bp2, Kif20a, Plin2, Eif5b, Ell2, Tubb5, Map1a, Cdc40, Lrch4,
Sf3b6, Ier3, Mapk14, Zfp207, Klf5, Ptpa, Coq9, Arhgef12, Nsmce3, Notch3, Gtpbp2, Ilf2, Slc72a1, Klf9, Tspan3, Dus1l, Hdac4, Akirin2, Mknk2, Pura, Cdk14, Tes, Crebbp, Tmem131, Hcfc1,
Ash1l, Dnajc3, Pdzd8, Yipf6, Trappc8, Pcm1, Zbtb43, Rad21, Nploc4, Foxo6, Usp47, Zmiz2, Tor1aip1, Nes, Gorasp2, Rpl4, Acvr2b, Orai1, Ski, Pum2, Sppl3, Chordc1, Cand1, Sobp, Gdi2,
Ankrd50, Efna2, Ythdf3, Stx16, Syncrip, Socs1, Dnajc13, Hdgf, Rictor, Dpy30, Klhl2, Dgke, Sec14l2, Tnrc6a, Anxa8, Smarca4, Ctnnd1, Cav2, Vcan, Zmat3, Sec24c, Whrn, Plaa, Tead1, Grina,
Piezo2, Nid2, Dmtf1, Usp32, Baz2a, Tmbim6, Cyp51, Srcap, Abcc5, Hif1a, Bag6, Ubxn4, Rab6a, Spen, Pa2g4, Smc3, Arl15, Myadm, Ldlr, Tab2, Fkbp10, Slc38a7, Cnot4, Cul4b, Senp7,
Nckap1, Ncor2, Tut4, E2f8, Tcf12, Resf1, Snx2, Ahdc1, Top2b, Mapk3, Brpf3, Dennd5a, Myo18a, Iqsec2, Ncam1, Herc1, Gpt2, Stau1, Tlk2, Med15, Rai14, Clasp2, Acvr2a, Rnf145, Tjp1,
Inpp4b, Kat6a, Rnf111, Foxo3, Tapt1, Chic1, Fhip2a, Cbx7, Ctcf, Dnaja2, Notch2, Smad3, Pacs2, Rlf, Hjv, Pcnx1, Epm2aip1, Phtf2, Brap, Tmem214, Copb1, Zfp106, Nav3, Tm9sf2, Anapc1,
Cpsf1, Des, Sh3d19, Myom2, Pbrm1, Gtf2b, Cenpq, Taok3, Smarcad1, Chd8, Prrc2b, Rbm26, Gtf2a1, Mga, Supt6, Lemd3, Pou2f1, Tcf20, Ncoa6, Zfand3, Mpdz, Msl3, Smcr8, Ubr4, Senp6,
Mthfd2, Clock, Gpd2, Matr3, Xiap, Pdhb, Bcl9l, Znrf3, Fat1, Rbm27, Hspa4l, Psap, Tfdp1, Flrt2, Gnas, Vps41, Acsl3, Rab1a, Myo9a, Immt, Ccdc117, Atf4, Tnrc6c, Sbno2, Paip2,
Csnk1a1, Frmd4a, Eif3l, Pcgf3, Ubr3, Siral2, Phf20l1, Klc1, Mast4, Usf3, Nptn, Gtf2ird1, Ap2a2, Ndrg2, Samd8, Ntn4, Rbm24, Sacs, Trio, Zkscan1, Mrtfb, Lpp, Leo1, P4hb, Rtn4,
Stam, Atxn2l, Ankrd17, Camta1, Kcnn3, Camsap1, Rhobtb1, Men1, Prelid3b, Ptpn11, Arih1, Nrbp1, Aldh18a1, Gadd45gip1, Flii, Lmod3, Col5a1, Gyg1, Myh8, Nsd3, Cnot11, Phlpp1, Son, Ptar1, Cnn3,
Spp1, Zfhx4, Arl8b, Pan3, Snrnp200, Eaf1, Msn, Prune2, Gsn, Psmc6, Erlin1, Ttn, Tbl1x, Clpx, Ncor1, Ppargc1b, Col1a2, Zfp451, Fosl2, Vav2, Cux1, Tpp2, Pcdhga12, Notch1, Abhd4,
Zbtb18, Kifbp, Vps13b, Capn3, Dhx40, Irs1, Fndc3b, Nfib, Rreb1, Cggbp1, Rsbn1, Cspg4, Ccdc50, Prpf8, Tmed10, Arhgap5, Tubb4b, Pdlim7, Ptk2, Hnrnpul1, Chd1, Srebf2, Stk10, Desi2, Synpo2l,
Celf1, Myh3, Ing3, Hoxc4, Stip1, Zfp157, Rack1, Akap13, Kif1c, Cast, Rfx7, Psmc3, Cdk4, Snai2, Ppm1g, Csde1, Plk2, Fam110a, Gnpat, Cryab, Heatr3, Ptpn4, Purb, Virma, Ndst1,
Copg2, Ddx19a, Eif4g3, Fam89b, Atic, Lrpprc, Trip12, Eya3, Dusp7, Timp3, Bdp1, Prag1, Golga1, Mthfsd, Cdk5r1, Ddx54, Ldlrap1, Clasp1, Grem1, Fndc3a, Cand2, Pxylp1, Kif21b, Nipbl, Nedd4,
Lbh, Ephb3, Mrpl15, Sesn2, Chsy1, Habp4, Arel1, Srrm2, Fads3, Mllt6, Dstn, Zc3h7b, Kpna1, C1qtnf1, Errfi1, Reep4, Tcf4, Kmt2b, Ep300, Cald1, Yod1, Adgrg1, Efr3a, Ap2b1, Zbtb20,
Il6st, Xpo7, Ino80d, Cdk6, Mast2, Xylt2, Olfm1, Col6a3, Reep3, Cep350, Golga4, Sec24a, Tgfb2, Trim44, Khsrp, Eprs1, Huwe1, Hspa4, Kmt2d, Myo5a, Fbrsl1, Acap3, Setd1b, Ppp3r1, Il12a,
Taf1, Prkar1a, Smg7, Obscn, Igsf3, Atp10a, Ilf3, Xrn2, Hnrnpab, Macf1, Cblb, Galnt1, Cavin4, Zwint, Met, Stag2, Cenpe, Map7d1, Serinc1, Dlg1, Nr2f2, Sema7a, Sbno1, Dbr1, Atad2b,
Nf1, Vta1, Cep68, Ehbp1l1, Ttc4, Gmppb, Ccdc6, Slc39a10, Chmp1b2, 1110002E22Rik, Antxr2, Rspry1, Nup58, Synj2, Chd9, Ago1, Hnrnpu, Cxcl12, Glud1, Dnaaf9, Cpsf2, Nrdc, Hipk2, Maco1, Nr1d2

microRNA: mmu-miR-29b-1-5p
